POLG (Homo sapiens): relations recorded in MSigDB transcription factor motif sets

POLG has its expression controlled by AHR; CEBPB; FOXJ2; MAF; SF1; SMAD1; VDR.